# ICC13-7

Organism: Homo sapiens
Source: Enrichr library DepMap CRISPR GeneDependency CellLines 2023
Set type: genes whose CRISPR knockout reduces the fitness of a cancer cell line
Resource: https://depmap.org/

Genes (241):
AAAS, ABCA4, ADAM30, ADSS2, AGAP2, AGBL4, AHCYL1, ALAS1, ALDOC, ALX3, ANKRD49, AQP7, ARF1, ARF6, ARMC10, ASIC1, ATIC, ATP5MC2, ATP5MG, ATP6V0A1, ATXN10, BOLA3, BRAT1, C1D, C1QTNF4,
CA5A, CAD, CARM1, CBLL1, CCNB1IP1, CDK6, CHCHD3, CHD8, CHKA, CHTF18, CHTF8, CLK2, CMTM5, CNN2, CNOT2, COX4I1, COX5B, COX6B1, COXFA4, CTAGE9, CTC1, CXCL1, DIRAS3, DLST, DNAAF5,
DNAJA1, DSCC1, ERBB3, ESRRA, FADD, FAM171A2, FAM25A, FGF4, FGFR2, FOXA2, FOXO3B, FPGS, GART, GCSH, GFM1, GJA3, GLRX5, GMNN, GPR137, GZMH, HAPSTR1, HIKESHI, HNRNPA1L2, HNRNPA3, HOXC4,
HSD17B10, HSD3B1, HUS1, ICE2, IGLON5, IMPDH1, IMPDH2, INTS13, INTS14, INTS15, IPPK, IREB2, ISCA1, KCND3, KMT2B, KMT5B, KPNA2, KRABD5, KRAS, KRTAP5-3, LARS2, LCE1B, LGALS9, LRRC37A2, LRRC37B,
LST1, LTB4R, LTB4R2, MAEA, MDM2, MED10, MED19, MED24, MEN1, METTL17, MIB1, MRPL24, MRPS25, MTFMT, MXRA7, NACA2, NAMPT, NASP, NCOA4, NDUFA1, NDUFA6, NDUFA8, NDUFS1, NDUFV1, NFE2L2,
NME6, NMNAT1, NOTO, NRBF2, NSUN4, NUP35, OR1E2, OR4C46, OR6C6, OTUD5, PCNP, PDCL3, PEX5, PFAS, PNISR, POLE3, POM121, POTEH, PPCS, PPP2R2A, PPP6C, PPY, PRORP, PRPF39, PRRC2A,
PSME3, PSMG1, PTBP1, PTCD1, PTP4A1, PYURF, RAB10, RAB5C, RBM15, RCC1L, RDM1, RELA, RELB, RFC1, RFFL, RFK, RGPD4, RIPK3, RNASEH2C, RNF41, RPIA, SBK1, SCNM1, SCYL1, SDHAF2,
SDHB, SLC11A2, SLC22A17, SLC25A5, SLC2A1, SLC33A1, SLC39A10, SMARCD1, SMS, SPAG5, SPATA31A7, SQSTM1, SRRM2, SSBP3, STAMBP, STX4, STXBP3, SYNCRIP, TADA2B, TAF5L, TAF6L, TAFAZZIN, TCF7, TEFM, TEN1,
TFAP4, TGFBRAP1, THRAP3, TIMM17A, TIMM8A, TKT, TMEM41B, TMSB10, TNNT2, TOR2A, TOX4, TPRKB, TRMT10C, TRNAU1AP, TSPYL5, TUBB4A, TWNK, UBE2H, UBIAD1, UBR5, UGP2, UMPS, UNC119, USP1, UXS1,
VCPIP1, VMA21, VPS16, VPS4B, VPS8, VTI1B, WARS2, WDR26, WDR48, YME1L1, ZBTB7B, ZC3H13, ZFC3H1, ZNF217, ZNF284, ZNF285
